# GO0032963 collagen metabolic process

Organism: Homo sapiens
Source: miEAA, miRWalk GO mature

microRNAs (23):
hsa-miR-215-5p, hsa-miR-138-5p, hsa-miR-20a-5p, hsa-miR-33a-5p, hsa-miR-519c-3p, hsa-miR-1301-3p, hsa-miR-106b-3p, hsa-miR-192-5p, hsa-miR-20b-5p, hsa-miR-107, hsa-miR-199b-5p, hsa-miR-424-5p, hsa-miR-124-3p, hsa-miR-18a-5p, hsa-miR-520h, hsa-miR-150-5p, hsa-mir-186, hsa-miR-100-5p, hsa-let-7b-5p, hsa-miR-186-5p, hsa-miR-125b-5p, hsa-miR-335-5p, hsa-miR-26b-5p
